Disease: hereditary persistence of fetal hemoglobin-sickle cell disease syndrome
Species: Homo sapiens
Database: GenCC gene-disease validity submissions
Identifier: MONDO:0016672

Genes (4):
- HBG2 (hemoglobin subunit gamma 2): supportive (autosomal recessive, Orphanet) PMID:2468996 PMID:8598197
- HBB (hemoglobin subunit beta): supportive (autosomal recessive, Orphanet) PMID:20301551
- KLF1 (KLF transcription factor 1): supportive (autosomal recessive, Orphanet) PMID:20676099
- HBG1 (hemoglobin subunit gamma 1): supportive (autosomal recessive, Orphanet) PMID:2468996 PMID:8598197
